# SMCO2

Organism: Homo sapiens
Source: miEAA, NPInter precursor

microRNAs (3):
hsa-mir-194-2, hsa-mir-29c, hsa-mir-411
